Set: abnormal neuron morphology
Species: Homo sapiens
Database: Harmonizome dataset GWASdb SNP-Phenotype Associations
Description: A structural anomaly of a neuron. (Human Phenotype Ontology, HP_0012757)
Link: http://jjwanglab.org/gwasdb/gwasdb2/gwasdb2/go_trait/HP:0012757
Set type: phenotype
Association: gene-phenotype associations by manual GWAS curation
Measurement: genetic association by data aggregation from genome-wide association and other genetic association studies

Genes (617):
UNC13A, C9orf72, KCNG2, SUSD2, KRT18P55, PARVA, APBB2, KIFAP3, MOB3B, TIAM1, ST3GAL3, KIAA0040, ANKRD29, CENPV, SARM1, KCNC1, KIAA0513, ARAP2, STK36, NRXN1, SUN3, LAMA3, SCN8A, ARHGEF2, C7orf57,
TRIM27, IFRD1, CNTNAP2, ITPR2, SELL, ATXN1, FMN2, NXPH1, DAB1, IFT74, CNOT2, PTPRF, KDM4A, ZFP64, NRXN3, SUSD1, PHC1, SHROOM3, FAM149A, CPNE4, PCSK5, SLC71A2, CNTN4, THSD7A, DISC1,
MORN2, SLC39A11, NT5C1A, ANKS1B, CSGALNACT1, SPAM1, LIPC, FHDC1, OPRD1, LOC100652824, CHAMP1, IFI44L, CEP44, TAFA5, CREB1, PKD1L1, DDX31, ABTB3, SLC25A26, SRGAP3, TMEM132C, PCSK6, ELAVL2, CRHBP, PAK4,
TAFA4, GRIN2B, MGLL, TACC2, TLR10, PIGL, CDC42BPA, FARP1, ALLC, GPC6, DNM1L, SOX5, FAM194C, LRPPRC, CD1E, ARSG, PDE4B, SLC8A2, PTPRN2, SAMD3, LOC100652894, SUGCT, CDH13, MIS18A, UPF2,
DCHS1, TCEA1, ABAT, DEPDC5, HABP2, KLHL29, CYRIA, RNF14, MED17, RBFOX1, ERC1, IQGAP2, OSBP2, OPCML, AGBL4, CABIN1, SH3TC2, MAN2A1, POF1B, SLCO4A1, NRF1, ZBTB38, KCNQ1, NKRF, SPON1,
TMEM132D, LOC728392, MAP3K20, GRK3, NAMPT, FBXO8, ROBO3, PAX7, RBMS2, DSCAM, GRIK2, TEK, ZNF385B, AGAP1, TLR1, ERICH5, MGAM, FAM13B, STX17, EXO1, MPZL1, TMEM91, GNG7, ATP2C2, SGMS1,
CNTN5, HCG26, MAOB, GMDS, PCNX1, LTBP2, TRPM1, ZDHHC23, TRMT2B, C2CD2, SUSD3, REPS2, ZNF382, IGBP1, SYTL4, RORA, IL1RAPL2, RAB3C, CDKAL1, CHCHD3, NLGN4X, DMD, RAB9A, GLRA2, KLHL4,
BARD1, TMTC2, FGF1, TUBB, CCL25, LOC400958, ACOT9, CAPN9, NELL1, KCTD8, HS3ST4, ZNF185, VCAN, IQCJ, CADM2, GRIA3, NRK, FER, CREB5, SSTR5, CALN1, SLC35F3, FHOD3, NSMAF, TNPO3,
CAPN13, ATP6V0D2, ZNF839, FRMPD4, EPCIP, NAALADL2, CTNND2, LOC100533997, SSBP3, ASPH, SLC2A13, KALRN, KLF8, TGOLN2, BEX5, PDLIM5, GLI2, PRPS2, THTPA, APOO, RNGTT, ADARB2, NHSL1, AKAP7, LINGO2,
ATXN7L1, TBL1X, OR8G5, ZNF271P, ZNF414, GDPD2, ALAS2, EYA1, PASD1, PLGRKT, MAPK1, FGF13, ALK, ACYP2, FAM13A, FGF12, GNAT2, COL14A1, WDFY3, STAC, PLXNA2, DIAPH2, RTN4R, SNRPD3, PRKX,
CCDC3, SLIT3, NKAIN2, TULP4, GLT8D2, TTC29, WWP2, MACROD2, IQGAP1, SHROOM4, AKAP12, IGSF1, LRP1B, MYH11, LGSN, ARHGAP8, PCDHGB4, SGPP2, PCDHGA11, ERG, UNC13C, TP63, LRRFIP1, CENPF, JARID2,
ERGIC1, ZNF423, LURAP1L, GUCY2EP, ROBO2, OR1E2, ANXA5, LARGE1, GLS2, EFHC2, DHRS3, TMEM200A, LRIG1, IL1A, KSR2, SLC9A8, ZMAT1, OGT, GABRA3, ZSCAN30, NALCN, INSR, APP, OPRM1, MAGEA11,
ADAMTS14, GABBR2, BBS9, CAST, SORBS2, PCDH15, FAM133A, PRKN, DPYD, STARD8, PPP1R16B, BCL6, TMPRSS13, CSMD1, KCNMA1, NALF1, CAPZA1, DPF3, PLCB1, PTCHD1-AS, CACNA2D3, KLHL15, GRM7, SNTG2, GUCD1,
SYTL3, LOC100128714, GXYLT2, MIR4500HG, SEPTIN6, BNC2, LOC100506272, KDM5A, KDM4B, EVC2, TAFA1, BTBD16, RAPGEF5, CTNNA3, CACNA2D4, DTNA, STAG2, ADCYAP1R1, CC2D2A, HYCC1, IGFN1, SLC38A1, CXorf58, LOC100507662, SEZ6L,
ABCA9, APOOL, TBXT, LOC285692, IL36B, GRM3, GLIS3, MXRA5, NEO1, OSBPL1A, TVP23C-CDRT4, NTRK3, KCNE1, RTF2, MYO1D, KCNIP4, TVP23C, INS-IGF2, MAP3K21, NKAP, FREM3, ENDOD1, CAMK1D, FRS2, CELF4,
ZNF804B, METTL24, C6orf58, FMN1, RBKS, COQ8B, PGCKA1, IPPK, AWAT2, IL1RAPL1, ABCA13, CDH12, LAMP2, KCNMB1, TRIM2, IQCE, SDK1, OLFM3, ADAMTS20, CLEC2A, PREX1, MIDEAS, CCSER1, MYO1F, KL,
COL7A1, PLEKHG6, PRKAG2, IRAK3, ANKS4B, PTPRT, ADH7, SGCZ, PLA2G4E, RAB40B, TGIF1, SPAG16, HNF1B, WWOX, SEPTIN9, PARVB, SH3KBP1, NEIL3, MAP3K15, CDK13, FHIT, ZFPM2, ZHX2, NPLOC4, CREB3L2,
PPP1R14C, COBLL1, HECW1, ATP6V1E2, SNX29, PHF21A, TANGO6, PPP1R12B, SLC6A1, RAMP3, GAS6, COL4A6, GRIK4, AVEN, GALNTL6, DCC, MYO10, LOC100128554, RGS6, SYNJ2, MED16, PRKCA, LINC00545, SRRM4, PRKCQ,
SYNE3, MYO18B, PALM2AKAP2, PXDNL, RXRA, ABCC4, KCNN3, TTC3, NPTXR, LUZP2, UPB1, NCKAP5, MALRD1, TIPARP, CD1A, MTUS2, ADGRF5, INAVA, ZNF652, ORC5, GRIP1, SORCS2, EDA, UBR3, NAV2,
SLC24A2, KIF13B, MKLN1, PLA2G12B, PTPRD, ASIC2, GALNT17, CSRP1, AK8, BLK, ARHGEF3, VSNL1, ACOXL, LDLRAD4, TNMD, JPH3, NUB1, COL28A1, RPS6KA6, FMR1NB, LINC01121, SLC35C1, TRIM44, PALD1, LRGUK,
HDAC4, CAPG, CTIF, SLC6A5, TNIK, PIWIL4, TENM2, ADNP2, ANO1, GFRA1, VASH2, DAOA-AS1, SPATA22, KCNMB3, PBX1, COLEC12, RPL39, MDGA2, CCDC73, STAP1, CDH23, PPP2R2C, DHX35, FNDC3A, LOC100129636,
KRT4, GRM8, ZDHHC13, ADCY2, HTR2A, NAV3, PCDH19, RAPGEF4, MID1, RIMBP2, ENOSF1, SYN1, SHROOM2, COL27A1, ZBTB20, RAPGEF2, GALNT15, RNF17, DPH6, BABAM2, TMTC1, CEP104, PRLR, GALNT2, ARHGEF37,
TANC1, HMCN2, ADORA1, GPC4, GPR176, MRTFB, FTO, FNBP1, LASP1, COL4A2, COL19A1, DOCK8, CCDC162P, DCUN1D2, ENTREP2, ERBB4, LOC100506023, GNA14, PRDM16, ZNF724, CIMIP2C, MTHFD1L, GRID2, CD99L2, MAST4,
HLA-DOA, CNTN6, SATL1, DTD1, SUN1, HDAC8, RPF2, OR2J3, WDFY2, ARNT2, SGSM1, UNQ6494, ATP1A4, RAP1GAP2, SPTLC3, TLE2, NEK2, TENM1, RNF126, DCLK1, NOL4L, ERICH6B, BANK1, RNF122, TLR8,
PLEKHA7, CDH4, IQSEC2, PDZD2, SPATA16, SAMD5, FER1L6-AS1, RGS9BP, NPR3, RBFOX3, PTCHD1, ATP2B3, AGBL1, PACRG, ASPA, PFKP, PLXDC2
